Organism: Homo sapiens
Source: Enrichr library GWAS Catalog 2025
Set type: genes mapped to variants associated with a trait
Resource: https://www.ebi.ac.uk/gwas

Genes (58):
ABCA2, ADARB2, AGPAT3, ASTN2, BAIAP2, BCL6, CAAP1, CCDC91, CELF2, CENPC, COL13A1, COL14A1, CRYBB2, CTDP1, CTNNA3, CYP7B1, DPP10, DPYD, EHD4, EIF2AK3, ELOVL2, ESRRG, ETS1, EYA4, FBXL7,
FHOD3, FYB1, GLS2, HMGA2, IRF2, KIFAP3, LAMA1, LARGE1, LDLRAD4, LRP1B, MAD1L1, MAGI2, MTAP, NAV2, NFIB, NLGN1, PAFAH1B1, PLCB1, RAB19, RAD51B, RIT2, RUNX3, SCAF4, SCNN1A, SOX13,
ST14, STAB2, STON1, TLCD4, TMEFF2, TMEM233, USF2, VWA3B

Gene set: ADVERSE RESPONSE TO DRUG
